Flavobacteria bacterium MS024-2A: curated Gene Ontology annotations
Source: UniProt-GOA
Evidence codes: IDA direct assay

magnesium ion binding (molecular function, GO:0000287)
- Flav2ADRAFT_0209 (Hydrophobic dipeptide epimerase): enables, IDA PMID:22392983

racemase and epimerase activity (molecular function, GO:0016854)
- Flav2ADRAFT_0209: enables, IDA PMID:22392983

peptide metabolic process (biological process, GO:0006518)
- Flav2ADRAFT_0209: involved in, IDA PMID:22392983
